# regulation of reticulophagy

Organism: Homo sapiens
Source: Gene Ontology annotations
Aspect: biological process
Evidence codes: ISS sequence or structural similarity

Any process that modulates the frequency, rate or extent of reticulophagy.

Genes annotated directly (1):
- NAT8B (N-acetyltransferase 8B (putative, gene/pseudogene)): involved in, ISS

Further genes annotated to more specific terms (3):
- CDK5RAP3 (CDK5 regulatory subunit associated protein 3)
- DDRGK1 (DDRGK domain containing 1)
- UFL1 (UFM1 specific ligase 1)

Identifier: GO:0140500
Synonyms: regulation of autophagy of the endoplasmic reticulum; regulation of autophagy of the ER; regulation of endoplasmic reticulum autophagy; regulation of ER autophagy; regulation of ER-phagy
Parent terms: is a regulation of macroautophagy
Regulates: regulates reticulophagy
Child terms with annotated genes: positive regulation of reticulophagy (3)
